# cellular response to L-leucine

Organism: Dictyostelium discoideum
Source: Gene Ontology annotations
Aspect: biological process
Evidence codes: IBA biological aspect of ancestor

Any process that results in a change in state or activity of a cell (in terms of movement, secretion, enzyme production, gene expression, etc.) as a result of a L-leucine stimulus.

Genes annotated directly (1):
- DDB_G0279427 (sestrin-like protein): involved in, IBA

Identifier: GO:0071233
Parent terms: is a response to L-leucine; is a cellular response to amino acid stimulus; is a cellular response to nitrogen compound; is a cellular response to oxygen-containing compound
